Gene list: TG(18:0/20:4(8Z,11Z,14Z,17Z)/18:4(6Z,9Z,12Z,15Z))
Species: Homo sapiens
Database: Harmonizome dataset HMDB Metabolites of Enzymes
Link: http://www.hmdb.ca/metabolites/HMDB45364
Set type: metabolite
Association: protein-metabolite associations by manual literature curation
Measurement: association by literature curation

Genes (34):
- APOA1 (apolipoprotein A1)
- APOA4 (apolipoprotein A4)
- APOA5 (apolipoprotein A5)
- APOB (apolipoprotein B)
- APOC3 (apolipoprotein C3)
- APOE (apolipoprotein E)
- CD36 (CD36 molecule (CD36 blood group))
- CEL (carboxyl ester lipase)
- CES1 (carboxylesterase 1)
- CETP (cholesteryl ester transfer protein)
- CPT1A (carnitine palmitoyltransferase 1A)
- CPT1B (carnitine palmitoyltransferase 1B)
- CPT2 (carnitine palmitoyltransferase 2)
- DGAT1 (diacylglycerol O-acyltransferase 1)
- DGAT2 (diacylglycerol O-acyltransferase 2)
- LIPA (lipase A, lysosomal acid type)
- LIPC (lipase C, hepatic type)
- LIPE (lipase E, hormone sensitive type)
- LIPF (lipase F, gastric type)
- LIPG (lipase G, endothelial type)
- LPL (lipoprotein lipase)
- MGLL (monoglyceride lipase)
- MOGAT1 (monoacylglycerol O-acyltransferase 1)
- MOGAT2 (monoacylglycerol O-acyltransferase 2)
- MOGAT3 (monoacylglycerol O-acyltransferase 3)
- MTTP (microsomal triglyceride transfer protein)
- P4HB (prolyl 4-hydroxylase subunit beta)
- PLB1 (phospholipase B1)
- PNLIP (pancreatic lipase)
- PNLIPRP1 (pancreatic lipase related protein 1)
- PNLIPRP2 (pancreatic lipase related protein 2 (gene/pseudogene))
- PNPLA3 (patatin like domain 3, 1-acylglycerol-3-phosphate O-acyltransferase)
- PNPLA4 (patatin like domain 4, phospholipase and triacylglycerol lipase)
- SLC27A1 (solute carrier family 27 member 1)
